Organism: Drosophila melanogaster
Source: Gene Ontology annotations
Aspect: molecular function
Evidence codes: ISS sequence or structural similarity

Genes annotated directly (1):
- CG7550 (uncharacterized protein): enables, ISS

GO term: cysteamine dioxygenase activity
Catalysis of the reaction: cysteamine + O2 = H+ + hypotaurine.
Identifier: GO:0047800
Parent terms: is a oxidoreductase activity, acting on single donors with incorporation of molecular oxygen, incorporation of two atoms of oxygen
